Organism: Candida parapsilosis CDC317
Source: Gene Ontology annotations
Aspect: molecular function
Evidence codes: IEA electronic annotation

Genes annotated directly (2):
- ADE12 (adenylosuccinate synthase): enables, IEA
- CPAR2_802060 (uncharacterized protein): enables, IEA

GO term: GMP binding
Binding to GMP, guanosine monophosphate.
Identifier: GO:0019002
Parent terms: is a guanyl ribonucleotide binding; is a anion binding
